GOBP_GLUTATHIONE_CATABOLIC_PROCESS
Mus musculus, MSigDB 2026.2.Mm, GO biological process

glutathione catabolic process

Exact source: GO:0006751

Members (8):
Cndp2, Ggt1, Oplah, Chac1, Dpep1, Ggt7, Ggt5, Chac2
